# glutathione derivative biosynthetic process

Organism: Homo sapiens
Source: Gene Ontology annotations
Aspect: biological process
Evidence codes: IDA direct assay; TAS traceable author statement

The chemical reactions and pathways resulting in the formation of glutathione derivative.

Genes annotated directly (4):
- AKR1A1 (aldo-keto reductase family 1 member A1): involved in, TAS
- GSTA1 (glutathione S-transferase alpha 1): involved in, IDA PMID:9084911
- GSTM1 (glutathione S-transferase mu 1): involved in, IDA PMID:9084911
- GSTP1 (glutathione S-transferase pi 1): involved in, IDA PMID:9084911

Identifier: GO:1901687
Synonyms: glutathione derivative anabolism; glutathione derivative biosynthesis; glutathione derivative formation; glutathione derivative synthesis
Parent terms: is a sulfur compound biosynthetic process
